Organism: Homo sapiens
Source: DSigDB
Evidence: ChEMBL activity

Targets (2):
- MAP2K6 (mitogen-activated protein kinase kinase 6)
- MAPK14 (mitogen-activated protein kinase 14)

Compound: VX-745
